Organism: Homo sapiens
Source: Rat Genome Database disease ontology annotations
Evidence codes: IAGP association of genotype and phenotype

Genes annotated directly (1):
- ODAD1 (outer dynein arm docking complex subunit 1): IAGP from ClinVar; IAGP from OMIM; IAGP from ClinVar PMID:16199547; 4 more

Disease: primary ciliary dyskinesia 20
A primary ciliary dyskinesia that is characterized by autosomal recessive inheritance with outer dynein arm defect, infantile onset of chronic sinopulmonary infections, and variable occurence of laterality defects and has material basis in homozygous or compound heterozygous mutation in the CCDC114 gene on chromosome 19q13.
Identifier: DOID:0110625
Synonyms: CILD20; CILIARY DYSKINESIA, PRIMARY, 20, WITH OR WITHOUT SITUS INVERSUS; ODAD1-RELATED CONDITION
Parent terms: is a primary ciliary dyskinesia
